# endodermal cell fate commitment (GO:0001711)

Organism: Mus musculus
Source: miEAA, GO Annotations indirect mature

microRNAs (15):
mmu-miR-466f-3p, mmu-miR-690, mmu-miR-466i-3p, mmu-miR-124-5p, mmu-miR-362-3p, mmu-miR-203-5p, mmu-miR-329-3p, mmu-miR-24-3p, mmu-miR-200a-3p, mmu-miR-9-5p, mmu-miR-324-3p, mmu-miR-470-5p, mmu-miR-434-3p, mmu-miR-680, mmu-miR-185-5p
